# AAAGACA

Organism: Rattus norvegicus
Source: miEAA, miRBase Seed family mature

microRNAs (1):
rno-miR-743b-3p
